Human gammaherpesvirus 8: curated Gene Ontology annotations
Source: UniProt-GOA
Evidence codes: EXP inferred from experiment; IMP mutant phenotype; IPI physical interaction; TAS traceable author statement

identical protein binding (molecular function, GO:0042802)
- O40942 (Peptidase C76 domain-containing protein): enables, IPI with UniProtKB:O40942 PMID:18321973

nucleosome binding (molecular function, GO:0031491)
- ORF73 (Protein LANA1-like DNA-binding domain-containing protein): enables, IMP PMID:20347844

protein binding (molecular function, GO:0005515)
- ORF23 (ORF23 protein): enables, IPI with UniProtKB:P62136 PMID:25544563; enables, IPI with UniProtKB:P62140 PMID:25544563
- vIRF-3 (IRF tryptophan pentad repeat domain-containing protein): enables, IPI with UniProtKB:Q99471 PMID:17728244
- ORF33 (ORF 33): enables, IPI with UniProtKB:Q76RG4 PMID:18321973; enables, IPI with UniProtKB:Q77UU3 PMID:18321973; enables, IPI with UniProtKB:Q77UV9 PMID:18321973
- ORF38 (Cytoplasmic envelopment protein 3): enables, IPI with UniProtKB:P50897 PMID:25544563
- ORF49 (ORF49 protein): enables, IPI with UniProtKB:Q2PJ21 PMID:19730696
- ORF26: enables, IPI with UniProtKB:Q2HR80 PMID:18321973
- KIE-1 (Transcription activator ORF50): enables, IPI with UniProtKB:P88964 PMID:16339411
- vIRF-4 (IRF tryptophan pentad repeat domain-containing protein): enables, IPI with UniProtKB:Q93009 PMID:22056774
- ORF62 (Core gene UL38 family protein): enables, IPI with UniProtKB:O40942 PMID:18321973; enables, IPI with UniProtKB:Q77UV9 PMID:18321973; enables, IPI with UniProtKB:Q98143 PMID:18321973
- ORF67A: enables, IPI with UniProtKB:P88947 PMID:16339411; enables, IPI with UniProtKB:P88951 PMID:16339411; enables, IPI with UniProtKB:P88954 PMID:16339411
- ORF31 (ORF31 protein): enables, IPI with UniProtKB:O14773 PMID:25544563
- ORF39: enables, IPI with UniProtKB:D0UZU4 PMID:18321973; enables, IPI with UniProtKB:O40942 PMID:18321973; enables, IPI with UniProtKB:Q2HR80 PMID:18321973
- Q91LX9 (Protein LANA1-like DNA-binding domain-containing protein): enables, IPI with UniProtKB:Q969H0 PMID:17909182
- ORF21 (Herpesvirus thymidine kinase C-terminal domain-containing protein): enables, IPI with UniProtKB:O40942 PMID:18321973; enables, IPI with UniProtKB:Q76RF6 PMID:18321973; enables, IPI with UniProtKB:Q76RG4 PMID:18321973
- ORF47 (Core gene UL1 family protein): enables, IPI with UniProtKB:Q76RF5 PMID:18321973; enables, IPI with UniProtKB:Q77UV9 PMID:18321973; enables, IPI with UniProtKB:Q98138 PMID:18321973
- ORF27 (ORF27 protein): enables, IPI with UniProtKB:Q76RG4 PMID:18321973; enables, IPI with UniProtKB:Q76RG7 PMID:18321973
- K4 (Chemokine interleukin-8-like domain-containing protein): enables, IPI with UniProtKB:Q15020 PMID:25544563
- ORF8 (Glycoprotein B-like): enables, IPI with UniProtKB:O40929 PMID:18321973; enables, IPI with UniProtKB:O40942 PMID:18321973
- ORF24 (Herpesvirus UL87 C-terminal domain-containing protein): enables, IPI with UniProtKB:P24928 PMID:25544563; enables, IPI with UniProtKB:Q9H6T3 PMID:25544563
- ORF53 (Herpesvirus envelope glycoprotein N domain-containing protein): enables, IPI with UniProtKB:D0UZU4 PMID:18321973; enables, IPI with UniProtKB:O40917 PMID:18321973; enables, IPI with UniProtKB:O40929 PMID:18321973
- ORF10 (ORF10 protein): enables, IPI with UniProtKB:P37198 PMID:25544563; enables, IPI with UniProtKB:P78406 PMID:25544563
- ORF2 (dihydrofolate reductase): enables, IPI with UniProtKB:Q66LE6 PMID:25544563
- D0UZU4 (ORF75): enables, IPI with UniProtKB:O40931 PMID:18321973; enables, IPI with UniProtKB:O40942 PMID:18321973; enables, IPI with UniProtKB:Q2HR80 PMID:18321973
- ORF11 (ORF 11): enables, IPI with UniProtKB:Q76RG4 PMID:18321973; enables, IPI with UniProtKB:Q77UV9 PMID:18321973
- O40925 (ORf 25): enables, IPI with UniProtKB:O40942 PMID:18321973
- Q9DUM3 (Protein LANA1-like DNA-binding domain-containing protein): enables, IPI with UniProtKB:P40763 PMID:16364321; enables, IPI with UniProtKB:P0C0S8 PMID:18688256
- Q98147 (Cyclin-like domain-containing protein): enables, IPI with UniProtKB:P06748 (occurs in nucleus) PMID:15144954
- ORF63 (ORF 63): enables, IPI with UniProtKB:O40942 PMID:18321973; enables, IPI with UniProtKB:Q76RG4 PMID:18321973; enables, IPI with UniProtKB:Q76RG7 PMID:18321973
- KIE-2 (ORF45): enables, IPI with UniProtKB:D0UZU4 PMID:18321973; enables, IPI with UniProtKB:O40917 PMID:18321973; enables, IPI with UniProtKB:O40929 PMID:18321973
- K15-M (Latent membrane protein): enables, IPI with UniProtKB:Q9NZM3 PMID:17696407
- O40940 (ORF K10.5): enables, IPI with UniProtKB:P88944 PMID:16339411
- O40942: enables, IPI with UniProtKB:D0UZU4 PMID:18321973; enables, IPI with UniProtKB:O40925 PMID:18321973; enables, IPI with UniProtKB:O40931 PMID:18321973

symbiont-mediated suppression of host apoptosis (biological process, GO:0033668)
- ORF16 (Bcl-2 Bcl-2 homology region 1-3 domain-containing protein): involved in, TAS PMID:12133724

viral life cycle (biological process, GO:0019058)
- Q98148 (Protein LANA1-like DNA-binding domain-containing protein): involved in, EXP PMID:27291650
- ORF73: involved in, EXP PMID:27291650
